microRNA set: chondroitin hydrolase activity (GO:0052757)
Species: Mus musculus
Database: miEAA, GO Annotations indirect mature

microRNAs (21):
mmu-miR-1896, mmu-miR-129-1-3p, mmu-miR-1971, mmu-miR-294-3p, mmu-miR-302d-3p, mmu-miR-5125, mmu-miR-295-3p, mmu-miR-302a-3p, mmu-miR-1981-5p, mmu-miR-5127, mmu-miR-3110-5p, mmu-miR-129-5p, mmu-miR-3085-3p, mmu-miR-302b-3p, mmu-miR-150-5p, mmu-miR-129-2-3p, mmu-miR-3064-5p, mmu-miR-5101, mmu-miR-105, mmu-miR-291a-3p, mmu-miR-324-3p
